Organism: Homo sapiens
Source: Harmonizome dataset GeneRIF Biological Term Annotations
Set type: biological term
Association: gene-biological term associations from literature-supported statements describing functions of genes
Measurement: association by literature curation

Genes (20):
- C19orf12 (chromosome 19 open reading frame 12)
- CYP17A1 (cytochrome P450 family 17 subfamily A member 1)
- LRPAP1 (LDL receptor related protein associated protein 1)
- TP73 (tumor protein p73)
- TH (tyrosine hydroxylase)
- HNRNPM (heterogeneous nuclear ribonucleoprotein M)
- TBP (TATA-box binding protein)
- POLR2A (RNA polymerase II subunit A)
- E2F1 (E2F transcription factor 1)
- KAT2B (lysine acetyltransferase 2B)
- MKNK1 (MAPK interacting serine/threonine kinase 1)
- TBPL2 (TATA-box binding protein like 2)
- PARK7 (Parkinsonism associated deglycase)
- TARDBP (TAR DNA binding protein)
- PARG (poly(ADP-ribose) glycohydrolase)
- SFPQ (splicing factor proline and glutamine rich)
- NONO (non-POU domain containing octamer binding)
- TAF12 (TATA-box binding protein associated factor 12)
- TAF4 (TATA-box binding protein associated factor 4)
- FMR1 (fragile X messenger ribonucleoprotein 1)

Gene set: proteinassociated
